microRNA set: PNMA2
Species: Homo sapiens
Database: miEAA, NPInter precursor

microRNAs (1):
- hsa-mir-26a-1
